GO Biological Process Annotations 2025
Organism: Homo sapiens
Source: Harmonizome
curated annotations of genes with biological processes

club cell differentiation: NFIB
creatine metabolic process: GAMT, GATM, SLC6A8
  The chemical reactions and pathways involving creatine (N-(aminoiminomethyl)-N-methylglycine), a compound synthesized from the amino acids arginine, glycine, and methionine that occurs in muscle. (Gene Ontology, GO_0006600)
skeletal muscle adaptation: ACTN3, ASB2, CFLAR, MYOC
  Any process in which skeletal muscles change their phenotypic profiles in response to altered functional demands and a variety of signals. (Gene Ontology, GO_0043501)
behavioral response to starvation: GALP
  Any process that results in a change in the behavior of an organism as a result of deprivation of nourishment. (Gene Ontology, GO_0042595)
citrulline metabolic process: ALDH18A1, ASS1, DDAH1, DDAH2, OTC, PM20D1
  The chemical reactions and pathways involving citrulline, N5-carbamoyl-L-ornithine, an alpha amino acid not found in proteins. (Gene Ontology, GO_0000052)
epithelial cell apoptotic process: BID, CAPN10, CASP6, GSN, RYR2, SIX3
behavioral response to cocaine: DRD2, DRD3, DRD4
  Any process that results in a change in the behavior of an organism as a result of a cocaine stimulus. (Gene Ontology, GO_0048148)
metaphase/anaphase transition of mitotic cell cycle: ANAPC1, ANAPC2, CDC23, CDC27, PLK1, TACC3
  The cell cycle process in which a cell progresses from metaphase to anaphase during mitosis, triggered by the activation of the anaphase promoting complex by Cdc20/Sleepy homolog which results in the degradation of Securin. (Gene Ontology, GO_0007091)
prolactin signaling pathway: PRL, RELA
  A series of molecular signals initiated by the binding of the peptide hormone prolactin to a receptor on the surface of a cell, and ending with regulation of a downstream cellular process, e.g. transcription. (Gene Ontology, GO_0038161)
cellular response to ethanol: ADCY7, GLRA1, GLRA2
  Any process that results in a change in state or activity of a cell (in terms of movement, secretion, enzyme production, gene expression, etc.) as a result of an ethanol stimulus. (Gene Ontology, GO_0071361)
dendritic cell dendrite assembly: CCL21
  Formation of dendrites, branched cellular projections (or cytoplasmic extension) that are extended from the surface of a dendritic immune cell, and which enable the cell to sample luminal pathogens and increase the surface area for antigen presentation to T cells. (Gene Ontology, GO_0097026)
peptidyl-arginine methylation, to symmetrical-dimethyl arginine: NDUFAF7
  The process of methylation of peptidyl-arginine to form peptidyl-N(omega),N'(omega)-dimethyl-L-arginine. (Gene Ontology, GO_0019918)
response to interleukin-11: CITED1, SBNO2
  Any process that results in a change in state or activity of a cell or an organism (in terms of movement, secretion, enzyme production, gene expression, etc.) as a result of an interleukin-11 stimulus. (Gene Ontology, GO_0071105)
cytidine transport: SLC28A1, SLC29A1, SLC29A2, SLC29A3
prenylated protein catabolic process: PCYOX1, PCYOX1L
  The chemical reactions and pathways resulting in the breakdown of prenylated proteins. (Gene Ontology, GO_0030327)
plus-end-directed vesicle transport along microtubule: FYCO1, KIF13A, KIF3A, KIF3B, KIFAP3
  The directed movement of a vesicle towards the plus end of a microtubule, mediated by motor proteins. This process begins with the attachment of a vesicle to a microtubule, and ends when the vesicle reaches its final destination. (Gene Ontology, GO_0072383)
semicircular canal development: SPARC, TBX1
  The progression of the semicircular canal from its initial formation to the mature structure. (Gene Ontology, GO_0060872)
response to flavonoid: IP6K2
vestibular receptor cell morphogenesis: PLS1
response to blue light: CPT1B, DCT, OPN3, TYR
  Any process that results in a change in state or activity of a cell or an organism (in terms of movement, secretion, enzyme production, gene expression, etc.) as a result of a blue light stimulus. Blue light is electromagnetic radiation with a wavelength of between 440 and 500nm. (Gene Ontology, GO_0009637)
positive regulation of metalloendopeptidase activity: PRG2, STAT3
cyclic nucleotide metabolic process: AMPD2
  The chemical reactions and pathways involving a cyclic nucleotide, a nucleotide in which the phosphate group is in diester linkage to two positions on the sugar residue. (Gene Ontology, GO_0009187)
salivary gland morphogenesis: FGFR2, NKX3-1, TGFB1, TGFB2, TGFB3
  The process in which the anatomical structures of the salivary gland are generated and organized. (Gene Ontology, GO_0007435)
cellular response to methionine: MAT2A, MTOR, PRMT1, SAMTOR
response to interleukin-3: GSK3A, GSK3B, MT2A, SH2B3
  Any process that results in a change in state or activity of a cell or an organism (in terms of movement, secretion, enzyme production, gene expression, etc.) as a result of an interleukin-3 stimulus. (Gene Ontology, GO_0036015)
purine nucleobase salvage: ADA, APRT, HPRT1, PRTFDC1
  Any process that generates purine nucleobases, one of the two classes of nitrogen-containing ring compounds found in DNA and RNA, from derivatives of them without de novo synthesis. (Gene Ontology, GO_0043096)
positive regulation of lactation: PRL, XBP1
  Any process that activates or increases the frequency, rate or extent of lactation. (Gene Ontology, GO_1903489)
cell proliferation in external granule layer: ATF5, RORA, SHH
  The multiplication or reproduction of neuroblasts resulting in the expansion of a cell population in the external granule layer of the hindbrain. The external granule layer is the layer that originates from the rostral half of the rhombic lip in the first rhombomere. (Gene Ontology, GO_0021924)
asymmetric Golgi ribbon formation: GOLPH3, MYO18A
  The asymmetric formation of a continuous ribbon of interconnected Golgi stacks of flat cisternae that contributes to the establishment of epithelial cell polarity. (Gene Ontology, GO_0090164)
thiamine diphosphate biosynthetic process: TPK1
  The chemical reactions and pathways resulting in the formation of thiamine diphosphate, a derivative of thiamine (vitamin B1) which acts as a coenzyme in a range of processes including the Krebs cycle. (Gene Ontology, GO_0009229)
